# mandibular condyle articular cartilage development

Organism: Rattus norvegicus
Source: Gene Ontology annotations
Aspect: biological process
Evidence codes: IEP expression pattern; ISO sequence orthology

The process whose specific outcome is the progression of mandibular joint condyle articular cartilage over time, from its formation to the mature structure.

Genes annotated directly (1):
- Dspp (dentin sialophosphoprotein): acts upstream of or within, ISO | involved in, IEP PMID:20097540

Identifier: GO:0061978
Parent terms: is a temporomandibular joint articular cartilage development
